SNX7 (Homo sapiens): relations recorded in curated interaction databases

SNX7 interacts with ABI2 (IntAct/BioGRID) [PMID 32296183]; ACBD5 (BioGRID) [PMID 34079125]; ASPM (BioGRID) [PMID 26186194]; ATG16L1 (BioGRID) [PMID 37689310]; BIRC3 (IntAct/BioGRID) [PMID 21988832]; BLOC1S2 (IntAct/BioGRID) [PMID 26186194, 28514442, 33961781]; CRK (IntAct) [PMID 17474147]; DISC1 (IntAct) [PMID 31413325]; DTNBP1 (IntAct/BioGRID) [PMID 26186194, 28514442, 33961781]; FANCL (BioGRID) [PMID 35271311]; GRB2 (IntAct) [PMID 17474147]; HGS (IntAct/BioGRID) [PMID 25416956]; HMOX2 (IntAct/BioGRID) [PMID 21900206]; LAMTOR1 (BioGRID) [PMID 34079125]; MAGEA11 (IntAct/BioGRID/HPRD) [PMID 16189514]; MESD (BioGRID) [PMID 21900206]; MEST (IntAct) [PMID 21900206]; NCK1 (IntAct) [PMID 17474147]; NTRK3 (IntAct/BioGRID) [PMID 35384245]; PLCG1 (IntAct) [PMID 17474147]; PLIN2 (BioGRID) [PMID 35271311]; POLR2L (IntAct/BioGRID) [PMID 21988832]; PSMA5 (BioGRID) [PMID 34831298]; RPL36AL (BioGRID) [PMID 33961781]; SNX4 (IntAct/BioGRID) [PMID 23085988, 26186194, 28514442, 32296183, 33961781, 35271311].
SNX7 interacts with SNX6 (IntAct) [PMID 23085988]; TBC1D21 (IntAct/BioGRID) [PMID 32296183]; TEX11 (IntAct/BioGRID/HPRD) [PMID 16189514, 25416956]; TNIK (IntAct) [PMID 31413325].